Lymphocyte activation antigen CD30 (TNFRSF8)
Therapeutic Target Database, successful target

Gene: TNFRSF8
Synonyms: Tumor necrosis factor receptor superfamily member 8; KI-1 antigen; D1S166E; CD30L receptor; CD30
Function: May play a role in the regulation of cellular growth and transformation of activated lymphoblasts. Regulates gene expression through activation of NF-kappa-B. Receptor for TNFSF8/CD30L.

Drugs by highest clinical status
Approved: Brentuximab vedotin (modulator)
Phase 2: Iratumumab; TT11X; SGN-30; CAR-T cells targeting CD30 (car-t-cell-therapy); TT20X; AFM13
Phase 1/2: Anti-CD30 CAR T cells (car-t-cell-therapy); CART30 (car-t-cell-therapy); CAR.CD30 cells (car-t-cell-therapy); CAR-T cells targeting CD30 (car-t-cell-therapy); Anti-CD30-CAR-transduced T cells (car-t-cell-therapy); 4SCAR19 and 4SCAR30 (car-t-cell-therapy(dual specific))
Phase 1: Xmab-2513; ICAR30 T cells (car-t-cell-therapy); ATLCAR.CD30 cells (car-t-cell-therapy); Anti-CD30 CAR-T cells (car-t-cell-therapy); CAR CD30 T cells (car-t-cell-therapy); CD30 CAR T Cells (car-t-cell-therapy); Anti-CD30-CAR T cells (car-t-cell-therapy); SGN-CD30C; ATLCAR.CD30.CCR4 cells (car-t-cell-therapy(dual specific))
Terminated: Ber-H2/saporin
Investigative: VT-362 (modulator); H22xKi-4
